Organism: Homo sapiens
Source: Harmonizome dataset GO Biological Process Annotations 2025
Set type: biological process
Association: gene-biological process associations from curated gene annotations
Measurement: association by literature curation

Genes (25):
BCS1L, CEP89, COA1, COA3, COA5, COA6, COA8, COX14, COX16, COX17, COX18, COX19, COX20, FASTKD3, PET100, PET117, SCO1, SCO2, SMIM20, STMP1, SURF1, TIMM21, TMEM223, UQCC5, UQCC6

Gene set: mitochondrial cytochrome c oxidase assembly
Link: http://amigo.geneontology.org/amigo/term/GO:0033617
